# sertindole

Organism: Rattus norvegicus
Source: DrugCentral

Targets (8):
- Adra1a (adrenoceptor alpha 1A): pIC50 8.47; gpcr
- Adra1d (adrenoceptor alpha 1D): pKi 9.18; gpcr
- Htr2c (5-hydroxytryptamine receptor 2C): pKi 9.29; gpcr
- Drd1 (dopamine receptor D1): pKi 7.92; gpcr
- Htr2b (5-hydroxytryptamine receptor 2B): pIC50 9.41; gpcr
- Htr2a (5-hydroxytryptamine receptor 2A): pKi 9.7; gpcr
- Drd2 (dopamine receptor D2): pKi 9.35; gpcr
- Adra1b (adrenoceptor alpha 1B): pKi 8.85; gpcr
